Disease: Vision Disorders
Species: Rattus norvegicus
Database: Rat Genome Database disease ontology annotations
Description: Visual impairments limiting one or more of the basic functions of the eye: visual acuity, dark adaptation, color vision, or peripheral vision. These may result from EYE DISEASES; OPTIC NERVE DISEASES; VISUAL PATHWAY diseases; OCCIPITAL LOBE diseases; OCULAR MOTILITY DISORDERS; and other conditions (From Newell, Ophthalmology: Principles and Concepts, 7th ed, p132).
Identifier: DOID:9000343
Synonyms: Day Blindness; Hemeralopia; hemeralopias; Macropsia; macropsias; Metamorphopsia
Parent terms: is a sensory system disease; is a eye disease
Child terms with annotated genes: visual impairment and progressive phthisis bulbi (1); cerebellar atrophy, visual impairment, and psychomotor retardation (1); enhanced S-cone syndrome (3); amblyopia (48); blindness (97); night blindness (35); Photophobia (22); Diplopia (14); Neurodevelopmental Disorder with Microcephaly, Cerebral Atrophy, and Visual Impairment (1); Cerebral Visual Impairment and Intellectual Disability (14); Hemianopsia (3); NEURODEVELOPMENTAL DISORDER WITH SPEECH OR VISUAL IMPAIRMENT AND BRAIN HYPOMYELINATION (1); scotoma (5)
Evidence codes: ISO sequence orthology

Genes annotated directly (106):
- Abca4 (ATP binding cassette subfamily A member 4): ISO from ClinVar PMID:10958761
- Abcc6 (ATP binding cassette subfamily C member 6): ISO from ClinVar PMID:16086317
- Acbd5 (acyl-CoA binding domain containing 5): ISO from ClinVar PMID:23105016
- Adar (adenosine deaminase, RNA-specific): ISO from ClinVar PMID:25741868
- Adgrg1 (adhesion G protein-coupled receptor G1): ISO from ClinVar PMID:18414213
- Afg3l2 (AFG3 like matrix AAA peptidase subunit 2): ISO from ClinVar PMID:25741868
- Aipl1 (AIP like 1 HSP90 co-chaperone): ISO from ClinVar PMID:10615133
- Alg1 (ALG1, chitobiosyldiphosphodolichol beta-mannosyltransferase): ISO from ClinVar PMID:17576681
- Alms1 (ALMS1, centrosome and basal body associated protein): ISO from ClinVar PMID:11941370
- Ankrd11 (ankyrin repeat domain 11): ISO from ClinVar PMID:25741868
- Arid1a (AT-rich interaction domain 1A): ISO from ClinVar PMID:25741868
- Armc9 (armadillo repeat containing 9): ISO from ClinVar PMID:17576681
- Atxn7 (ataxin 7): ISO from CTD PMID:25664129
- Best1 (bestrophin 1): ISO from ClinVar PMID:10737974
- Cacna1e (calcium voltage-gated channel subunit alpha1 E): ISO from ClinVar PMID:17660294
- Cacna1f (calcium voltage-gated channel subunit alpha1 F): ISO from ClinVar PMID:11281458
- Cbs (cystathionine beta synthase): ISO from ClinVar PMID:10338090
- Cdh23 (cadherin-related 23): ISO from ClinVar PMID:21940737
- Cep290 (centrosomal protein 290): ISO from ClinVar PMID:16909394
- Cit (citron rho-interacting serine/threonine kinase): ISO from ClinVar PMID:25741868
- Clcn2 (chloride voltage-gated channel 2): ISO from ClinVar PMID:25741868
- Cln3 (CLN3 lysosomal/endosomal transmembrane protein, battenin): ISO from CTD PMID:24804307
- Cln5 (CLN5 lysosomal BMP synthase): ISO from CTD PMID:24804307
- Cln6 (CLN6, transmembrane ER protein): ISO from CTD PMID:23789114
- Cltc (clathrin heavy chain): ISO from ClinVar PMID:25741868
- Cntnap1 (contactin associated protein 1): ISO from ClinVar PMID:25741868
- Col4a1 (collagen type IV alpha 1 chain): ISO from ClinVar PMID:25741868
- Col4a4 (collagen type IV alpha 4 chain): ISO from ClinVar PMID:25741868
- Col9a3 (collagen type IX alpha 3 chain): ISO from ClinVar PMID:28492532
- Crb1 (crumbs cell polarity complex component 1): ISO from ClinVar PMID:15459956
- Ctcf (CCCTC-binding factor): ISO from ClinVar PMID:25741868
- Ctsa (cathepsin A): ISO from ClinVar PMID:25741868
- Cyp27a1 (cytochrome P450, family 27, subfamily a, polypeptide 1): ISO from ClinVar PMID:17697869
- Depdc5 (DEP domain containing 5, GATOR1 subcomplex subunit): ISO from ClinVar PMID:23542697
- Dock7 (dedicator of cytokinesis 7): ISO from ClinVar PMID:25741868
- Echs1 (enoyl-CoA hydratase, short chain 1): ISO from ClinVar PMID:25741868
- Ep300 (EP300 lysine acetyltransferase): ISO from ClinVar PMID:25741868
- Ercc6 (ERCC excision repair 6, chromatin remodeling factor): ISO from ClinVar PMID:19894250
- Fbn1 (fibrillin 1): ISO from ClinVar PMID:17657824
- Fgfr2 (fibroblast growth factor receptor 2): ISO from ClinVar PMID:10076886
- Fmo3 (flavin containing dimethylaniline monoxygenase 3): ISO from ClinVar PMID:35853340
- Gabrb2 (gamma-aminobutyric acid type A receptor subunit beta 2): ISO from ClinVar PMID:25741868
- Gck (glucokinase): ISO from ClinVar PMID:19884385
- Gls (glutaminase): ISO from ClinVar PMID:25741868
- Grin1 (glutamate ionotropic receptor NMDA type subunit 1): ISO from ClinVar PMID:25741868
- Hexa (hexosaminidase subunit alpha): ISO from ClinVar PMID:23852624
- Huwe1 (HECT, UBA and WWE domain containing E3 ubiquitin protein ligase 1): ISO from ClinVar PMID:25741868
- Inpp5e (inositol polyphosphate-5-phosphatase E): ISO from ClinVar PMID:23034536
- Inpp5k (inositol polyphosphate-5-phosphatase K): ISO from ClinVar PMID:25741868
- Itpr1 (inositol 1,4,5-trisphosphate receptor, type 1): ISO from ClinVar PMID:10664581
- Kcnj11 (potassium inwardly-rectifying channel, subfamily J, member 11): ISO from ClinVar PMID:25741868
- Kcnv2 (potassium voltage-gated channel modifier subfamily V member 2): ISO from ClinVar PMID:25741868
- Kif1a (kinesin family member 1A): ISO from ClinVar PMID:25741868
- Letm1 (leucine zipper and EF-hand containing transmembrane protein 1): ISO from ClinVar PMID:25741868
- Lrp2 (LDL receptor related protein 2): ISO from ClinVar PMID:24406863
- Magel2 (MAGE family member L2): ISO from ClinVar PMID:25473036
- Mbd5 (methyl-CpG binding domain protein 5): ISO from ClinVar PMID:25741868
- Mthfr (methylenetetrahydrofolate reductase): ISO from ClinVar PMID:25741868
- Mycn (MYCN proto-oncogene, bHLH transcription factor): ISO from ClinVar PMID:25741868
- Myo7a (myosin VIIA): ISO from ClinVar PMID:18181211
- Nbas (NBAS subunit of NRZ tethering complex): ISO from ClinVar PMID:25741868
- Nf2 (NF2, moesin-ezrin-radixin like (MERLIN) tumor suppressor): ISO from ClinVar PMID:25741868
- Nipbl (NIPBL, cohesin loading factor): ISO from ClinVar PMID:15146186
- Nmnat1 (nicotinamide nucleotide adenylyltransferase 1): ISO from ClinVar PMID:24940029
- Oca2 (OCA2 melanosomal transmembrane protein): ISO from ClinVar PMID:23010199
- Ogt (O-linked N-acetylglucosamine (GlcNAc) transferase): ISO from ClinVar PMID:25741868
- Opa1 (OPA1, mitochondrial dynamin like GTPase): ISO from ClinVar PMID:17722006
- Pcgf2 (polycomb group ring finger 2): ISO from ClinVar PMID:25533962
- Pex6 (peroxisomal biogenesis factor 6): ISO from ClinVar PMID:15542397
- Pign (phosphatidylinositol glycan anchor biosynthesis, class N): ISO from ClinVar PMID:24253414
- Pmm2 (phosphomannomutase 2): ISO from ClinVar PMID:10386614
- Ppt1 (palmitoyl-protein thioesterase 1): ISO from CTD PMID:24804307
- Prph2 (peripherin 2): ISO from ClinVar PMID:16024869
- Ptch1 (patched 1): ISO from ClinVar PMID:16301862
- Pus7 (pseudouridine synthase 7): ISO from ClinVar PMID:25741868
- Rbp4 (retinol binding protein 4): ISO PMID:9888420
- Recql4 (RecQ like helicase 4): ISO from ClinVar PMID:12734318
- Rogdi (rogdi atypical leucine zipper): ISO from ClinVar PMID:22424600
- Rpgr (retinitis pigmentosa GTPase regulator): ISO from ClinVar PMID:10932196
- Rtn4ip1 (reticulon 4 interacting protein 1): ISO from ClinVar PMID:25741868
- Ryr1 (ryanodine receptor 1): ISO from ClinVar PMID:25741868
- Sarm1 (sterile alpha and TIR motif containing 1): ISO from CTD PMID:35163535
- Scn3a (sodium voltage-gated channel alpha subunit 3): ISO from ClinVar PMID:25741868
- Slc12a6 (solute carrier family 12, member 6): ISO from ClinVar PMID:25741868
- Slc25a46 (solute carrier family 25, member 46): ISO from ClinVar PMID:25741868
- Snw1 (SNW domain containing 1): ISO from ClinVar PMID:25741868
- Son (SON DNA and RNA binding protein): ISO from ClinVar PMID:25741868
- Sos1 (SOS Ras/Rac guanine nucleotide exchange factor 1): ISO from ClinVar PMID:17143285
- Spop (speckle type BTB/POZ protein): ISO from ClinVar PMID:25741868
- Spred1 (sprouty-related, EVH1 domain containing 1): ISO from ClinVar PMID:19920235
- Srd5a3 (steroid 5 alpha-reductase 3): ISO from ClinVar PMID:21937992
- Stub1 (STIP1 homology and U-box containing protein 1): ISO from ClinVar PMID:24719489
- Tacstd2 (tumor-associated calcium signal transducer 2): ISO from ClinVar PMID:17167402
- Tbc1d24 (TBC1 domain family, member 24): ISO from ClinVar PMID:23526554
- Tmem208 (transmembrane protein 208): ISO from ClinVar PMID:25741868
- Tmem67 (transmembrane protein 67): ISO from ClinVar PMID:19466712
- Trio (trio Rho guanine nucleotide exchange factor): ISO from ClinVar PMID:25741868
- Trrap (transformation/transcription domain-associated protein): ISO from ClinVar PMID:28492532
- Tsen2 (tRNA splicing endonuclease subunit 2): ISO from CTD PMID:18711368
- Tsen34 (tRNA splicing endonuclease subunit 34): ISO from CTD PMID:18711368
- Tsen54 (tRNA splicing endonuclease subunit 54): ISO from CTD PMID:18711368
- Ttpa (alpha tocopherol transfer protein): ISO from CTD PMID:10896705
- Tubb4b (tubulin, beta 4B class IVb): ISO from ClinVar PMID:25741868
- Unc80 (unc-80 subunit of NALCN channel complex): ISO from ClinVar PMID:28492532
- Ush1c (USH1 protein network component harmonin): ISO from ClinVar PMID:10973247
- Vps4a (vacuolar protein sorting 4 homolog A): ISO from ClinVar PMID:25741868

Genes annotated directly: ISO from ClinVar (14):
Cacna1a, Jag1, Ush2a, Aff2, Cic, Sptbn4, Fitm2, Mtor, Naa30, Pigg, Gnb1, Nr2e3, Csde1, mt-Nd3

Further genes annotated to more specific terms (184):
Acp6, Adcy5, Adgrv1, Ahdc1, Alx4, Ambn, Amot, Aqp4, Arhgef10l, Arid1b, Arnt2, Arsg, Atf6, Atic, Atp6v1a, Atp6v1b1, Bdnf, Braf, C20h10orf105, Cabp4, Cacna1b, Cacna1c, Cacna1f csnb, Cacna1s, Ccdc40,
Cct3, Cdk13, Cep250, Cep78, Chm, Cib2, Cisd2, Clrn1, Cnga3, Cngb3, Cnksr1, Col2a1, Crebbp, Crx, Ctbp1, Cul4b, Cyp1b1, Cyp4v3, Dcaf6, Dgkq, Diaph1, Dlg4, Dohh, Dyrk1a, Efemp1,
Elovl4, Emc1, Erbb2, Erbb3, Erbb4, Espn, Fdxr, Fgd1, Fgfrl1, Flvcr1, Foxp1, Fzd4, Galc, Gja8, Gjb2, Gmppb, Gnas, Gnat1, Gnat2, Gnb3, Gpr179, Gria3, Grid2, Grk1, Grm6,
Gucy2e, Hars1, Hcn1, Hdac6, Hivep2, Idua, Ift140, Ift57, Kcna1, Kcnc3, Kcnq2, Kctd19, Kiaa0586, Kif11, Kmt2a, Lca5, Lrba, Lrit3, Mark3, Mbtps2, Mc1r, Mmp1, Morc2, Mrps34, mt-Co1,
mt-Nd1, mt-Nd4, mt-Nd6, Mtfmt, Myo15a, Myo15a<ci2>, Nadk2, Ndp, Ndufaf8, Neb, Nfasc, Nhs, Nlrp9, Nptn, Nrg1, Nrl, Nyx, Opn1mw, Opn1sw, Otoa, Pcdh15, Pde6b, Pde6c, Pde6h, Pdzd7,
Pgap1, Pitx2, Pmpca, Pmpcb, Polg, Polr3b, Ppargc1a, Ppp1r15a, Ppp2r5d, Prom1, Prps1, Psap, Psmd12, Ptpn11, Puf60, Rdh5, Rho, Rims2, Rlbp1, Rnaseh1, Rpe65, Sag, Scn8a, Slc1a1, Slc24a1,
Slc25a16, Slc35a2, Slc4a7, Slc7a14, Sox5, Srcap, Srebf1, Srebf2, Surf1, Taf1, Tafazzin, Tanc2, Tbck, Tfap2a, Ticam1, Timm8a1, Trpm1, Trpv3, Tspan12, Ttn, Tubb2b, Tulp1, Tyr, Uhmk1, Ush1g,
Vegfa, Vsx2, Vwf, Wdr19, Wfs1, Whrn, Zc4h2, Zfhx4, Zfp236
